GO term: formyltetrahydrofolate dehydrogenase activity
Species: Drosophila melanogaster
Database: Gene Ontology annotations
Description: Catalysis of the reaction: 10-formyltetrahydrofolate + H2O + NADP+ = (6S)-5,6,7,8-tetrahydrofolate + CO2 + H+ + NADPH.
Identifier: GO:0016155
Parent terms: is a oxidoreductase activity, acting on the CH-NH group of donors, NAD or NADP as acceptor
Aspect: molecular function
Evidence codes: IBA biological aspect of ancestor; IEA electronic annotation

Genes annotated directly (1):
- CG8665 (uncharacterized protein): enables, IEA; IBA
